mitochondrial nucleoids present in decreased numbers
Schizosaccharomyces pombe, PomBase single-locus phenotype annotations

A physical cellular phenotype observed in the vegetative growth phase of the life cycle in which a cell contains fewer mitochondrial nucleoids than normal.

Identifier: FYPO:0000058
Synonyms: decreased number of mitochondrial nucleoids; fewer mitochondrial nucleoids present; mitochondrial nucleoid decreased number; mitochondrial nucleoids present in decreased numbers during vegetative growth; mitochondrial nucleoids present in reduced numbers
Parent terms: is a abnormal subcellular component during vegetative growth

Genes whose perturbation gives this phenotype (1):
- dnm1 (dynamin-related GTPase Dnm1): dnm1delta (deletion, microscopy) PMID:19373772
